# Developmental Coordination Disorder

Organism: Homo sapiens
Source: DisGeNET, curated associations
Class: Mental or Behavioral Dysfunction

Associated genes (8):
- FGFR2 (fibroblast growth factor receptor 2): score 0.30; CTD; 1 papers
- OGG1 (8-oxoguanine DNA glycosylase): score 0.30; CTD; 1 papers
- PTEN (phosphatase and tensin homolog): score 0.30; CTD; 1 papers
- AKAP5 (A-kinase anchoring protein 5): score 0.30; CTD; 1 papers
- DISC1 (DISC1 scaffold protein): score 0.30; CTD; 1 papers
- SHANK1 (SH3 and multiple ankyrin repeat domains 1): score 0.30; CTD; 1 papers
- CLN6 (CLN6 transmembrane ER protein): score 0.30; CTD; 1 papers
- CAMKMT (calmodulin-lysine N-methyltransferase): score 0.30; CTD; 1 papers

UMLS: C0011757
